Thyroid hormone synthesis
Homo sapiens, miEAA, miRPathDB KEGG mature

microRNAs (6):
hsa-miR-105-5p, hsa-miR-204-5p, hsa-miR-219b-5p, hsa-miR-4999-5p, hsa-miR-7853-5p, hsa-miR-941
